GO term: ATP-dependent histone chaperone activity
Species: Dictyostelium discoideum
Database: Gene Ontology annotations
Description: Binding to and carrying a histone or a histone complex to unload or deposit it as a nucleosome, driven by ATP hydrolysis.
Identifier: GO:0140674
Parent terms: is a catalytic activity, acting on a protein; is a ATP-dependent chromatin remodeler activity; is a histone chaperone activity
Aspect: molecular function
Evidence codes: IEA electronic annotation

Genes annotated directly (1):
- DDB_G0281521 (AAA ATPase domain-containing protein): enables, IEA
